Transcription factor: Elys (elys)
Species: Drosophila melanogaster
Database: TFLink, small- and large-scale evidence

Targets (173):
spas, Tdg, Tim17b, Dyrk3, onecut, CG11456, CG9171, S, CG1998, CG12617, CG3698, Arf4, ckn, RpS3A, MCU, Paip2, tzn, Rop, CG13689, Ank, Taf3, Unc-76, Map205, CaMKII, aurA,
RpL18A, bip2-RA, p38b, SMSr, nrm, MED26, apolpp, ScsbetaA, Cadps, myo, AMPdeam, bchs, Atg5, pan, CG5758, Zip102B, ABCD, cyp33, CG12851, CG16903, RpL22, CG7509, UQCR-Q, jagn, nrv2,
NaPi-III, CG12112, sp3, l(3)psg2, mip120, CG5439, CG3626, Zyx, aPKC, Tis11, CG13560, CG2790, CG31998, PCNA2, SkpA, ast, Su(dx), ND-B18, Galphaq, CG32626-RD, Trf4-1, CG10366, trx, Lac, Adar,
mtSSB, CG12054, CG40451-RA, smg, CG11963-RB, Dok, osa, Eph, 1, Ugt316A1, Ephrin, Axn, csw, Ehbp1, Pur-alpha, RpLP2, CG13560-RA, Mgat2, galectin-RA, lace, Nrg, Galphai, l(3)80Fj, CSN3, CG42268,
Lnk, ATPsynC, CaMKI, Rnf11, Kif3C, CG33941, CG11076, CG11180-RA, Snx3, nemy, BTBD9, CG31998-RA, anne, Miro, Sfmbt, CG12617-RA, Usp1, lgs, CG15609-RE, Rim2, RpS28a, CG33465, Ufd1, toy, CG32016-RC,
Act42A, CG32017, Atg8a, ATPsynbeta, CG5087, Arl4, Set2, Rtnl1, MESR4, CG11180, BcDNA.GH03108, Hmt4-20, Sfxn2, CG45086, PlexB, Eph-RC, ey, egl, Uba1, RpL23A, cib, Ras64B, ND-49, Rtnl1-RD, Cals,
CG9008, ox, PlexA, alt, prage, Dgkepsilon, Sox102F, CG33465-RB, smid, Thd1-RA, plexA-RB, galectin, hiw, htk, RpL17, 4E-T, lectin-22C, PMCA, MESR4-RB, Mpcp2, Sdc, Vha55, Asator
